# GMEB2 (glucocorticoid modulatory element binding protein 2)

Organism: Homo sapiens
Source: ChEA3 tissue library, muscle
Content: genes co-expressed with the factor in samples of this tissue

Co-expressed genes (300):
UBE2J2, CSNK1G2, FZR1, UPF1, GNB2, CHMP1A, SNAPC4, XAB2, MAP1S, TBL3, TRPC4AP, PPP6R1, MIER2, RBM42, MED16, LRRC14, RAVER1, STK11IP, AP2A1, NELFB, ZNF777, TMEM222, SCAF1, DCAF15, RPUSD1,
ZNF446, SMPD4, GIT1, PTPN23, TAF6, CCAR2, ZNF282, SZRD1, TARBP2, TMEM39B, PUF60, TRMT1, NCLN, HIRA, ATAD3A, ZNF598, FKBP8, POLR2E, TRMT61A, FAAP100, INPP5E, AP3D1, SCYL1, FBRS, CTU2,
B4GALT2, SLC38A12, SNX8, MLLT1, ATG4B, SIRT6, TRIM28, ZNF513, SUPT5H, R3HDM4, RAB35, COPE, AXIN1, INTS5, SEC24C, CHERP, OTUD5, CSNK1D, ZNF653, WIZ, ZDHHC18, CTU1, NACC1, RALY, CNOT3,
ACD, C11orf68, USP20, NDOR1, REXO1, CANT1, SLC35H1, TOR2A, GRINA, ABHD17A, PUSL1, ATP13A1, PIAS4, PCNX3, TBC1D10B, TRABD, ESS2, ZNF408, U2AF2, ATP6V0C, ZFPL1, CXXC1, INTS15, TMEM115, ZDHHC8,
ENTREP3, BTBD2, NOC4L, PPP4C, RELA, SMYD5, SCAMP3, COASY, STRN4, HSPBP1, DUS3L, ANAPC2, UBALD1, WIPI2, NOL6, FBXL6, KLHL17, ARMC6, CSK, TPRN, ELK1, CTDP1, RPS6KA4, VARS1, ARMC7,
MED15, LRFN4, ZNF319, MLF2, DAZAP1, VAC14, ATN1, RHOG, SF3A2, LYPLA2, ADISSP, TBC1D25, ARHGDIA, REEP4, SSBP4, ZNF574, MGRN1, CCDC71, AUP1, RCE1, DCTN2, AAMP, GPAA1, LMF2, ZNF212,
GAS2L1, RFNG, FARSA, IP6K1, UBTD1, TSPAN17, CLCN7, TMEM259, EMC8, CAPN1, PES1, RRP9, LRCH4, ZC3H3, RANBP3, SLC25A22, WDR18, CAPN15, RING1, POLDIP3, E4F1, KLF16, WDR4, SNAPC2, SSNA1,
ZNF384, HGH1, SLC66A1, PTOV1, CAPZB, COPS6, PHF13, TPRA1, KCTD5, DHX37, SLC75A1, C1orf159, PPP2R1A, SPATA2L, ZNF707, YIPF3, TMEM250, THOP1, HNRNPUL2-BSCL2, ABHD8, RUSC1, TYK2, STARD3, PKN1, PGAP6,
SCRIB, DDX49, ATXN7L3, SRM, TELO2, NLE1, TRAF7, RBCK1, LEMD2, SLC52A2, PRPF19, SCO2, FBXL14, B3GALT6, TTLL12, GLI4, ENTR1, HYAL2, CIZ1, TMEM86B, PSKH1, RBM10, LLGL1, GIPC1, TMEM184B,
UBE2I, CLPTM1, GRWD1, PEX14, SYDE1, DNAJC5, LRFN3, GET3, C8orf82, MBD3, LZTR1, PIGQ, URM1, FHIP2B, EIF4H, JOSD2, ZBTB9, LONP1, NSMF, FURIN, SYMPK, TMEM185B, BLOC1S4, CEP131, PRCC,
ST6GALNAC4, BYSL, KIAA2013, TSC22D4, FOXO3B, LRRC8A, FIZ1, YKT6, MEN1, PI4KB, PIP5K1C, BORCS8-MEF2B, MRGBP, MFSD12, MBD1, MEX3D, SLC27A4, KATNB1, TMUB1, SGTA, ZMIZ2, RAB11B, AP2A2, SHKBP1, CBARP,
DGKQ, ADPRS, BCL2L12, NCDN, SLC39A3, RNF25, SMARCB1, GTF3C5, PNPLA6, CTB-50L17.10, TRAPPC1, SLC10A3, UBA1, MOGS, SENP3, TBC1D9B, ZNF775, RMDN3, IRAK1, SART1, MTCH1, MAPK7, ADAT3, ZSWIM4, ERF
